# Muscular Dystrophy, Facioscapulohumeral

Organism: Homo sapiens
Source: Comparative Toxicogenomics Database

Marker or mechanism genes (10):
- ACAN (aggrecan): PMID 12868502
- CDKN1A (cyclin dependent kinase inhibitor 1A): PMID 12868502
- COL3A1 (collagen type III alpha 1 chain): PMID 12868502
- DCN (decorin): PMID 12868502
- DUX4 (double homeobox 4): PMID 22796148
- ELN (elastin): PMID 12868502
- GSTT2 (glutathione S-transferase theta 2 (gene/pseudogene)): PMID 12868502
- HSPA1B (heat shock protein family A (Hsp70) member 1B): PMID 12868502
- HSPA4 (heat shock protein family A (Hsp70) member 4): PMID 12868502
- LUM (lumican): PMID 12868502

Identifier: MESH:D020391
